Organism: Homo sapiens
Source: TFLink, small-scale evidence

Targets (1):
- TP53 (tumor protein p53): inferred by curator [FANTOM4_via_DoRothEA]; PMID 9368052, 20211142

Transcription factor: HIVEP1 (HIVEP zinc finger 1)
